Transcription factor: ZNF529 (zinc finger protein 529)
Species: Homo sapiens
Database: ChEA3 tissue library, liver
Content: genes co-expressed with the factor in samples of this tissue

Co-expressed genes (300):
C2orf92, ZNF345, INSL6, CREB1, ZNF518A, ZNF718, CCDC180, LRP2BP, KIF27, LRRC7, ZNF141, ZNF267, RP11-551L14.4, ZNF19, ATCAY, LRRC8B, POLR1HASP, RP11-252A24.2, USP3, PARGP1, ZNF891, SEPTIN7P6, ZNF154, RP11-113D6.10, HLA-DPB2,
RP11-726G1.1, SCG3, RP3-449O17.1, SMG1P6, USP49, UBE2Q2P1, CA5B, CASP8AP2, RP11-58E21.1, LASP1NB, CC2D2B, DNM1P51, UHRF2P1, ZNF383, AC093642.5, CTB-20D2.1, SUGT1, WDR89, PUS7L, AC004381.8, CTD-3105H18.18, HMGN2P35, RP11-1023L17.1, AC156455.2, HAPSTR1,
XX-CR54.1, SUGT1P3, LCORL, FER1L5, NFATC3, RP11-381O7.3, CFAP92, ZNF605, LINC01347, SETMAR, RRN3P2, ARMH4, PHB1P12, CCDC200, KRT18P31, HLA-L, C3orf86P, DCP1A, METTL6, CD99P1, SLC25A51, RP11-206L10.8, OR2C3, PKD1L3, PRIM2,
ANKRD18DP, SLC30A5, RPL23AP87, ZC3H12B, PPP1R2P1, ADIPOQ, SUGT1P1, RP3-454G6.2, BMS1P2, NKAPP1, CTC-250P20.2, UBE2Q2P2, CEP164P1, BMS1P1, TMEM260, BMS1P4, AC092798.2, LRTM3, ANKRD20A17P, EFCAB3, AC009120.3, RPL23AP34, CTD-2649C14.1, FAM187B2P, ROCK1,
BCLAF3, ANKRD7, ULK4P2, MRPS31P5, KLRA1P, CTD-2026D20.3, RP11-119J18.1, FAM91A1, ZNF969P, ZC3H6, SLC71A3P, RP11-100G15.12, RP11-33B1.1, ALG10, FBXL13, RPL23AP53, RBBP4P2, TAF1, RP11-611O2.3, CHRNB2, LRRC37A15P, ZNF512, EIF4ENIF1, GNRHR, OR2A1,
ZNF736, RP3-465N24.5, ADRB3, CTD-2554C21.2, PCBP2P1, FAM184B, LINC00680, CSPG4P11, RP4-777O23.3, RP11-170L3.4, GHRL, SCAMP1, HCG27, RP11-478C6.2, RP11-495P10.10, DNAAF4, EEF1DP2, HMGN2P28, VDAC1P8, BP-2171C21.2, RP11-643G16.4, ATE1OSP, ASB15, RP11-295P9.13, NBPF5P,
COL19A1, SPECC1L-ADORA2A, C1QTNF9, OR5AK2, ERVK3-1, YTHDF3, KRTAP5-11, API5P2, RPL13AP6, RP11-553K23.2, TRGV2, XXBAC-BPG32J3.20, CTD-2666L21.1, RPS10P16, TPTE2P6, ALG1L2, RP11-303G3.6, CROCCP3, FAM153B, TRGV3, RP11-353N4.5, CTD-2547E10.6, ENPP7P7, CSNK1G1, RP11-343C2.9,
RP11-274B21.13, ANTXRLP1, FGF10, RP11-458D21.5, PIK3R6, RP11-1036E20.7, RPL23AP51, RGS9, RPS4XP16, HNRNPA1P62, ADAM20P1, RPL23AP11, LRRC77P, CCPG1, RP11-508N22.9, HNRNPCP2, RP11-343C2.7, LMOD2, RP11-98L12.2, ZNF705EP, PSMB3P2, RP11-403I13.4, CCDC150P1, TRIM26BP, RP5-1173I20.1,
TIMM23B, RP11-177B4.1, AC092835.2, TEX12, RPL23AP57, MRPL35P3, DFFBP1, RP5-937E21.8, GJA9, WRN, SMG1P2, VPS11, RP13-228J13.10, RP11-382B18.5, RP11-330M2.4, RP11-84A14.6, RP11-226E21.4, RP11-697N18.3, EDRF1, UBE2L2, RP11-572F4.1, AC016582.2, AC010091.1, IDI2, RP5-1063M23.3,
CLCP1, GPR79P, CCDC179, PZP2P, TAC4, CTD-2313N18.7, XX-FW81066F1.2, RP11-157L3.6, AC007228.8, AC018804.6, AC018735.1, CDC14A, RP11-407P15.1, RP11-128B16.5, SUGT1P2, RP13-33H18.1, SPINK7, NBPF1, ST3GAL1P1, STRIP1, TMC3, RP11-403I13.9, CFAP47, RP13-210D15.4, RPS21P4,
AC005779.2, CTC-527H23.1, CTD-2207L17.1, HCG22, RP11-69H7.2, GOLGA8M, ARK2N, NUS1P2, ZP3RP, ENPP7P4, RPL13P6, UBXN8, RP11-795F19.5, RP11-497H16.7, FAM25A, HSFY2, DUSP19, MRPL35P2, PSPC1P1, RP11-467J12.4, RP11-23J9.7, AC006116.20, ESRRAP2, BMS1P21, PFN1P4,
RP11-741G21.1, PPP1R2P2, PFN1P3, H3P4, OAZ3, AC007389.1, GLUD1P6, FAM91A3P, LINC00674, HNRNPA1P68, GTF2IP7, AL365273.1, RP5-1065J22.4, RPL7P42, SEC22B, CTD-2285G11.1, FAM238A, RP11-212P7.1, RP11-15B24.3, RP11-214K3.25, SCGB1A1, PDPR, AC130709.1, FBXO24, RPL23AP52
